Organism: Caenorhabditis elegans
Source: WormEnrichr library GO Biological Process 2018
Set type: genes annotated to a Gene Ontology biological process

Genes (34):
sqt-2 tpst-1 col-87 mlt-7 dpy-2 bli-3 dpy-11 trpp-3 dpy-3 col-78 col-48 bli-5 bli-1 dpy-18 dpy-31 sqt-1 rol-6 col-121 tsp-15 mlt-10 dpy-7 col-76 dpy-13 col-120 col-19
col-52 dpy-10 duox-2 sqt-3 dpy-8 dpy-17 dpy-5 col-96 dpy-4

Set: cuticle development involved in collagen and cuticulin-based cuticle molting cycle (GO:0042338)
